microRNA set: cartilage condensation (GO:0001502)
Species: Homo sapiens
Database: miEAA, GO Annotations indirect mature

microRNAs (111):
- hsa-let-7b-5p
- hsa-miR-4704-5p
- hsa-miR-933
- hsa-miR-1269a
- hsa-miR-562
- hsa-miR-6513-5p
- hsa-miR-144-3p
- hsa-miR-129-5p
- hsa-miR-8085
- hsa-miR-6780a-5p
- hsa-miR-3941
- hsa-miR-195-5p
- hsa-miR-218-5p
- hsa-miR-30c-1-3p
- hsa-miR-15a-5p
- hsa-miR-3910
- hsa-miR-101-3p
- hsa-miR-3913-5p
- hsa-miR-6779-5p
- hsa-miR-6748-5p
- hsa-miR-335-5p
- hsa-miR-664a-3p
- hsa-miR-30b-3p
- hsa-miR-6788-5p
- hsa-miR-202-3p
- hsa-miR-450a-1-3p
- hsa-miR-3122
- hsa-miR-548n
- hsa-miR-6867-5p
- hsa-miR-21-5p
- hsa-miR-511-3p
- hsa-miR-4793-5p
- hsa-miR-155-5p
- hsa-miR-96-5p
- hsa-miR-506-3p
- hsa-miR-5580-3p
- hsa-miR-5093
- hsa-miR-574-5p
- hsa-miR-329-3p
- hsa-miR-101-5p
- hsa-miR-592
- hsa-miR-362-3p
- hsa-miR-4668-5p
- hsa-miR-4691-5p
- hsa-miR-515-5p
- hsa-miR-499a-5p
- hsa-miR-1231
- hsa-miR-603
- hsa-miR-26b-5p
- hsa-miR-4783-5p
- hsa-miR-132-3p
- hsa-miR-548o-3p
- hsa-miR-145-5p
- hsa-miR-3924
- hsa-miR-1-3p
- hsa-miR-140-5p
- hsa-miR-194-5p
- hsa-miR-16-5p
- hsa-miR-136-5p
- hsa-miR-524-5p
- hsa-miR-6793-5p
- hsa-miR-181a-5p
- hsa-miR-105-5p
- hsa-miR-223-5p
- hsa-miR-3714
- hsa-miR-632
- hsa-miR-555
- hsa-miR-495-3p
- hsa-miR-651-3p
- hsa-miR-1277-5p
- hsa-miR-199a-5p
- hsa-miR-5196-3p
- hsa-miR-3148
- hsa-miR-3194-3p
- hsa-miR-374a-3p
- hsa-miR-3689a-3p
- hsa-miR-30c-2-3p
- hsa-miR-5011-5p
- hsa-miR-1273h-5p
- hsa-miR-6884-3p
- hsa-miR-29b-3p
- hsa-miR-548s
- hsa-miR-3926
- hsa-miR-5691
- hsa-miR-6878-5p
- hsa-miR-19a-3p
- hsa-miR-19b-3p
- hsa-miR-3689c
- hsa-miR-8485
- hsa-miR-208a-3p
- hsa-miR-519e-5p
- hsa-miR-138-5p
- hsa-miR-572
- hsa-miR-1323
- hsa-miR-4766-5p
- hsa-miR-6792-3p
- hsa-miR-4288
- hsa-miR-1247-5p
- hsa-miR-130a-3p
- hsa-miR-338-5p
- hsa-miR-497-5p
- hsa-miR-136-3p
- hsa-miR-3529-3p
- hsa-miR-6759-5p
- hsa-miR-887-5p
- hsa-miR-206
- hsa-miR-6805-3p
- hsa-miR-6731-5p
- hsa-miR-190a-3p
- hsa-miR-124-3p
- hsa-miR-3689b-3p
